# chaperone-mediated autophagy

Organism: Macaca mulatta
Source: Gene Ontology annotations
Aspect: biological process
Evidence codes: IEA electronic annotation

The autophagy process which begins when chaperones and co-chaperones recognize a target motif and unfold the substrate protein. The proteins are then transported to the lysosome where they are degraded.

Genes annotated directly (2):
- HSPA8 (heat shock protein family A (Hsp70) member 8): involved in, IEA
- LAMP2 (lysosomal associated membrane protein 2): involved in, IEA

Further genes annotated to more specific terms (1):
CLU

Identifier: GO:0061684
Synonyms: chaperone-assisted selective autophagy
Parent terms: is a autophagy; is a protein catabolic process
Child terms with annotated genes: protein targeting to lysosome involved in chaperone-mediated autophagy (3)
